microRNA set: negative regulation of oxidative stress-induced intrinsic apoptotic signaling pathway
Species: Homo sapiens
Database: miEAA, miRPathDB GO Biological process mature

microRNAs (13):
hsa-miR-5681b, hsa-miR-429, hsa-miR-126-3p, hsa-miR-6755-5p, hsa-miR-625-3p, hsa-miR-4638-3p, hsa-miR-200c-3p, hsa-miR-27a-3p, hsa-miR-199a-5p, hsa-miR-494-3p, hsa-miR-138-5p, hsa-miR-133b, hsa-miR-22-3p
